microRNA set: C7orf55-LUC7L2
Species: Homo sapiens
Database: miEAA, NPInter precursor

microRNAs (5):
hsa-mir-222, hsa-mir-210, hsa-mir-411, hsa-mir-320a, hsa-mir-6766
